Organism: Homo sapiens
Source: Rat Genome Database disease ontology annotations
Evidence codes: IAGP association of genotype and phenotype; ISS sequence or structural similarity

Genes annotated directly (1):
- HPS4 (HPS4 biogenesis of lysosomal organelles complex 3 subunit 2): IAGP from ClinVar; IAGP from OMIM; IAGP from ClinVar PMID:11836498; 7 more

Disease: Hermansky-Pudlak syndrome 4
A Hermansky-Pudlak syndrome that has material basis in homozygous or compound heterozygous mutation in the HPS4 gene on chromosome 22q12.1.
Identifier: DOID:0060542
Synonyms: HPS4; HPS4-RELATED CONDITION
Parent terms: is a Hermansky-Pudlak syndrome
